# INTS8

Organism: Homo sapiens
Source: miEAA, NPInter mature

microRNAs (39):
hsa-miR-454-3p hsa-miR-4500 hsa-miR-548p hsa-miR-199b-3p hsa-miR-664a-3p hsa-miR-146a-3p hsa-miR-489-3p hsa-miR-429 hsa-miR-200b-5p hsa-miR-130a-3p hsa-miR-3666 hsa-miR-302c-3p hsa-miR-1976 hsa-miR-425-3p hsa-miR-890 hsa-miR-301a-3p hsa-miR-130b-3p hsa-miR-873-5p hsa-miR-192-3p hsa-miR-200c-3p hsa-miR-224-3p hsa-miR-215-5p hsa-miR-1914-3p hsa-miR-876-5p hsa-miR-146b-3p
hsa-miR-1236-3p hsa-miR-3125 hsa-miR-4458 hsa-miR-196a-3p hsa-miR-145-3p hsa-miR-1197 hsa-miR-122-3p hsa-miR-199a-3p hsa-miR-4295 hsa-miR-301b-3p hsa-miR-3167 hsa-miR-22-3p hsa-miR-874-3p hsa-miR-432-3p
